Organism: Rattus norvegicus
Source: Gene Ontology annotations
Aspect: biological process
Evidence codes: IDA direct assay; IEA electronic annotation; IMP mutant phenotype; ISO sequence orthology; ISS sequence or structural similarity

Genes annotated directly (8):
- Ece1 (endothelin converting enzyme 1): involved in, IMP PMID:22881710
- Gclc (glutamate-cysteine ligase, catalytic subunit): involved in, ISS; IEA; ISO
- Sod3 (superoxide dismutase 3): involved in, IMP PMID:24322611
- P2ry1 (purinergic receptor P2Y1): involved in, IMP PMID:12730558
- Gclm (glutamate cysteine ligase, modifier subunit): involved in, ISS; IEA; ISO
- Kcnma1 (potassium calcium-activated channel subfamily M alpha 1): involved in, IDA PMID:11157674
- Uts2 (urotensin 2): involved in, IDA PMID:17097764; IEA
- P2ry2 (purinergic receptor P2Y2): involved in, IDA PMID:12730558; IEA

Genes annotated directly: involved in, ISO (5):
Rock1 Rock2 Nos3 Itgb1bp1 Adcy6

Genes annotated directly: acts upstream of or within, ISO (7):
Abcc1, Cbs, Foxc2, Scpep1, Gja5, Abcc9, Foxc1

Genes annotated directly: involved in, IEA (5):
Agtr2, Adrb2, Uts2r, Uts2b, Adra1d

Further genes annotated to more specific terms (195):
Ppard, Faah, Trpv1, Bmpr2, Shc1, Trpa1, Akt1, Hif1a, AABR07006724.1, Myl9, Gper1, Adra1a, Grip2, Mir21, mt-Co2, Egfr, Ptpn11, Mir153, Hrh1, Adra2b, Htr1b, Ednrb, Trpc1, Gch1, Adora2a,
Prkg1, Slc8a1, Avp, Avpr2, Fbn1, Stub1, Tbxas1, Adra1b, Olr1, Arhgap42, Cd38, Mmp2, Rap1gds1, Prkcq, Esr2, Ptgs1, Crp, P2rx4, Calca, Sod2, Scnn1b, Tbxa2r, Dock4, Agtr1a, Gucy1a1,
Mas1, Hrh2, Trpv4, Fga, Htr2c, Atg5, Fgb, Klk1c9, Edn3, Pde5a, Bbs2, Wdr35, Oxtr, Drd5, Mir138-1, Cav1, Zdhhc21, Edn1, Mylk, Src, Calhm5, Snta1, Fam3a, Adm, Plekha7,
Cftr, Ext1, Agt, Cps1, Htr7, Itga9, Add3, G6pd, mt-Co1, Nos1, Kat2b, Adora1, Mrgprd, Manf, Cx3cl1, Rbfox2, Itgb1, Drd1, Ptgs2, Htr1a, P2rx1, Hmgcr, Ucn, Alb, Sod1,
Mir29b-3, Lep, Mir29a, Adcyap1, S100a1, Hspa1b, Ace, Plod3, Tacr1, Fgg, Tnf, Map2k1, Rhoa, Agtr1b, Apoe, Adora2b, Htr2a, Adra2a, Htr2b, Dusp5, Smpd3, Mir138-2, Ahr, Svep1, Bdkrb2,
Npy1r, Mir29b2, Npr3, Alox5, Pla2g6, Avpr1b, Adrb1, Edn2, Cysltr1, Kcnmb1, Avpr1a, Ins2, Klf2, Ptgir, Mtnr1b, Ptgdr, Mkks, Kng1, Mgll, Per2, Cacna1g, Gpx1, Abl1, Smtnl1, Ptger2,
Ptgis, Ednra, Kcna5, Trpm4, Casr, Itga4, Gja1, Mir29b1, Rgs2, Asic2, Ptger3, Irag1, Atp2b1, Ptprm, Grk2, Kdr, Dock5, Ext2, Chga, Scarb1, Htr1d, Hspa1a, Vegfa, Slc6a4, F2r,
C3, Icam1, Adra2c, Vstm4, Itga1, Chrm3, Sirt1, Kcnj8, Ptgdrl1, F2rl1, Adrb3, Oxgr1, Serpinf2, Pecam1, Dbh, Atp1a2, Acta2, Cacna1c, Comp, Ptk2

GO term: blood vessel diameter maintenance
Any process that modulates the diameter of blood vessels.
Identifier: GO:0097746
Synonyms: blood vessel diameter homeostasis; regulation of blood vessel diameter
Parent terms: is a vascular process in circulatory system; is a regulation of tube diameter; part of blood circulation
Child terms with annotated genes: maintenance of blood vessel diameter homeostasis by renin-angiotensin (9); regulation of vasoconstriction (103); vasoconstriction (40); vasodilation (91)
